# acvr1

Organism: Homo sapiens
Source: Harmonizome dataset GeneRIF Biological Term Annotations
Set type: biological term
Association: gene-biological term associations from literature-supported statements describing functions of genes
Measurement: association by literature curation

activin A receptor, type I. Activins are dimeric growth and differentiation factors which belong to the transforming growth factor-beta (TGF-beta) superfamily of structurally related signaling proteins. Activins signal through a heteromeric complex of receptor serine kinases which include at least two type I ( I and IB) and two type II (II and IIB) receptors. These receptors are all transmembrane proteins, composed of a ligand-binding extracellular domain with cysteine-rich region, a transmembrane domain, and a cytoplasmic domain with predicted serine/threonine specificity. Type I receptors are essential for signaling; and type II receptors are required for binding ligands and for expression of type I receptors. Type I and II receptors form a stable complex after ligand binding, resulting in phosphorylation of type I receptors by type II receptors. This gene encodes activin A type I receptor which signals a particular transcriptional response in concert with activin type II receptors. Mutations in this gene are associated with fibrodysplasia ossificans progressive. [provided by RefSeq, Jul 2008] (NCBI Entrez Gene Database, 90)

Genes (5):
ACVR2A SMAD2 BMPR1A NOG ACVR1
